Organism: Homo sapiens
Source: Harmonizome
curated annotations of genes with molecular functions

## 2-(3-amino-3-carboxypropyl)histidine synthase activity
Catalysis of the reaction S-adenosyl-L-methionine + L-histidine-[translation elongation factor 2] = S-methyl-5-thioadenosine + 2-[(3S)-3-amino-3-carboxypropyl]-L-histidine-[translation elongation factor 2]. (Gene Ontology, GO_0090560)
Genes: DPH1, DPH2

## heparan sulfate N-acetylglucosaminyltransferase activity
Catalysis of the reaction: UDP-N-acetyl-D-glucosamine + heparan sulfate = UDP + (N-acetyl-D-glucosaminyl)-heparan sulfate. (Gene Ontology, GO_0042328)
Genes: EXT1, EXT2

## phosphoribosylformylglycinamidine synthase activity
Catalysis of the reaction: N(2)-formyl-N(1)-(5-phospho-D-ribosyl)glycinamide + L-glutamine + ATP + H(2)O = 2-(formamido)-N(1)-(5-phospho-D-ribosyl)acetamidine + L-glutamate + ADP + 2 H(+) + phosphate. (Gene Ontology, GO_0004642)
Genes: PFAS

## glycerophosphodiester phosphodiesterase activity
Catalysis of the reaction: a glycerophosphodiester + H2O = an alcohol + sn-glycerol 3-phosphate. (Gene Ontology, GO_0008889)
Genes: ENPP6, GDE1, GDPD2, GDPD4, GDPD5

## 8-oxo-7,8-dihydroguanosine triphosphate pyrophosphatase activity
Catalysis of the reaction: 8-oxo-7,8-dihydroguanosine triphosphate = 8-oxo-7,8-dihydroguanosine phosphate + diphosphate. 8-oxo-7,8-dihydroguanosine triphosphate (8-oxo-GTP) is the oxidised form of the free guanine nucleotide and can act as a potent mutagenic substrate for transcription. (Gene Ontology, GO_0008413)
Genes: NUDT1, NUDT15

## ATP-dependent polydeoxyribonucleotide 5'-hydroxyl-kinase activity
Catalysis of the reaction: ATP + 5'-dephospho-DNA = ADP + 5'-phospho-DNA. (Gene Ontology, GO_0046404)
Genes: COLEC12, N4BP2, NOL9, PNKP

## myo-inositol:sodium symporter activity
Genes: SLC5A1, SLC5A3

## interleukin-6 receptor activity
Combining with interleukin-6 and transmitting the signal from one side of the membrane to the other to initiate a change in cell activity. (Gene Ontology, GO_0004915)
Genes: IL6R, IL6ST

## dermatan sulfotransferase activity
Genes: CHST11, CHST13, CHST14, CHST8, CHST9, UST

## hexose:proton symporter activity
Genes: SLC45A1, SLC45A2

## peptide histaminyltransferase activity
Genes: TGM2

## cholesterol 25-hydroxylase activity
Catalysis of the reaction: AH(2) + cholesterol + O(2) = 25-hydroxycholesterol + A + H(2)O. (Gene Ontology, GO_0001567)
Genes: CH25H

## alpha-sialidase activity
Catalysis of the hydrolysis of alpha-glycosidic linkages in oligo- or poly(sialic) acids. (Gene Ontology, GO_0016997)
Genes: EGFL7, NEU2, NEU3, NEU4

## argininosuccinate lyase activity
Catalysis of the reaction: N-(L-arginino)succinate = fumarate + L-arginine. (Gene Ontology, GO_0004056)
Genes: ASL

## telomerase activity
Catalysis of the reaction: deoxynucleoside triphosphate + DNA(n) = diphosphate + DNA(n+1). Catalyzes extension of the 3'- end of a DNA strand by one deoxynucleotide at a time using an internal RNA template that encodes the telomeric repeat sequence. (Gene Ontology, GO_0003720)
Genes: DKC1, PTGES3, TEP1, TERF1, TERF2, TERT

## diamine oxidase activity
Catalysis of the reaction: a diamine + H2O + O2 = a monoamine + NH3 + hydrogen peroxide. (Gene Ontology, GO_0052597)
Genes: AOC1

## glutamate decarboxylase activity
Catalysis of the reaction: L-glutamate = 4-aminobutanoate + CO2. (Gene Ontology, GO_0004351)
Genes: GAD1, GAD2

## tRNA dimethylallyltransferase activity
Catalysis of the reaction: dimethylallyl diphosphate + tRNA = diphosphate + tRNA containing 6-dimethylallyladenosine. (Gene Ontology, GO_0052381)
Genes: TRIT1

## protein-L-isoaspartate (D-aspartate) O-methyltransferase activity
Catalysis of the reaction: S-adenosyl-L-methionine + protein L-beta-aspartate = S-adenosyl-L-homocysteine + protein L-beta-aspartate methyl ester. (Gene Ontology, GO_0004719)
Genes: PCMT1, PCMTD1, PCMTD2

## peptide crotonyltransferase activity
Genes: EP300, KAT5

## galactosylceramide sulfotransferase activity
Catalysis of the reaction: 3'-phosphoadenosine 5'-phosphosulfate + a galactosylceramide = adenosine 3',5'-bisphosphate + a galactosylceramidesulfate. (Gene Ontology, GO_0001733)
Genes: GAL3ST1

## 5-diphosphoinositol pentakisphosphate 1-kinase activity
Genes: PPIP5K1, PPIP5K2

## troponin T binding
Interacting selectively and non-covalently with troponin T, the tropomyosin-binding subunit of the troponin complex. (Gene Ontology, GO_0031014)
Genes: TNNI2, TNNI3, TNNT1

## hydroxymethylglutaryl-CoA synthase activity
Catalysis of the reaction: acetoacetyl-CoA + acetyl-CoA + H(2)O = (S)-3-hydroxy-3-methylglutaryl-CoA + CoA + H(+). (Gene Ontology, GO_0004421)
Genes: HMGCS1, HMGCS2

## triphosphoric monoester hydrolase activity
Catalysis of the hydrolysis of a triphosphoester to give a triphosphate group and a free hydroxyl group. (Gene Ontology, GO_0016793)
Genes: SAMHD1

## arginase activity
Catalysis of the reaction: L-arginine + H2O = L-ornithine + urea. (Gene Ontology, GO_0004053)
Genes: AGMAT, ARG2, TINAGL1

## ankyrin repeat binding
Interacting selectively and non-covalently with an ankyrin repeat of a protein. Ankyrin repeats are tandemly repeated modules of about 33 amino acids; each repeat folds into a helix-loop-helix structure with a beta-hairpin/loop region projecting out from the helices at a 90-degree angle, and repeats stack to form an L-shaped structure. (Gene Ontology, GO_0071532)
Genes: CNOT12, HIF1AN, KIF21A, SHANK1, TERF1

## ADP-ribosyl-[dinitrogen reductase] hydrolase activity
Genes: OARD1

## sialic acid:proton symporter activity
Genes: SLC17A5

## N-(long-chain-acyl)ethanolamine deacylase activity
Genes: NAAA


Collection: GO Molecular Function Annotations 2025
